Phenotype: extrapancreatic duct
Species: Danio rerio
Database: ZFIN single-gene phenotypes, by affected structure or process
Description: Portion of the pancreatic duct, external to the pancreas body that connects the pancreas with the hepatopancreatic ampulla.
Identifier: ZFA:0005346
Parent terms: is a anatomical entity; is a digestive system duct; part of pancreatic duct
Aspect: zebrafish anatomy

Genes whose perturbation gives this phenotype (7):
- efnb1 (ephrin B1): (morphology) efnb1<nim26/nim26> ZDB-PUB-191121-3
- efnb2a (ephrin B2a): (branched) efnb2a<hu3393/hu3393> ZDB-PUB-191121-3; (decreased length) efnb2a<hu3393/hu3393> ZDB-PUB-191121-3
- ephb3b (eph receptor B3b): (branched) ephb3b<nim27/nim27> ZDB-PUB-191121-3
- fgf10a (fibroblast growth factor 10a): (physical object quality) fgf10a<tbvbo/tbvbo> ZDB-PUB-120430-10
- hhex (hematopoietically expressed homeobox): (decreased amount) hhex<s721/s721> ZDB-PUB-191108-32; (absent) hhex<s721/s721> ZDB-PUB-191108-32
- mnx1 (motor neuron and pancreas homeobox 1): (endocrine cell decreased amount) nl1Tg + MO2-mnx1 ZDB-PUB-111114-14
- ppp1r12a (protein phosphatase 1, regulatory subunit 12A): (absent) ppp1r12a<sq181/sq181> ZDB-PUB-191111-10
